GO term: transmembrane receptor protein tyrosine phosphatase activity
Species: Caenorhabditis elegans
Database: Gene Ontology annotations
Description: Combining with a signal and transmitting the signal from one side of the membrane to the other to initiate a change in cell activity by catalysis of the reaction: protein tyrosine phosphate + H2O = protein tyrosine + phosphate.
Identifier: GO:0005001
Parent terms: is a protein tyrosine phosphatase activity; is a transmembrane receptor protein phosphatase activity
Aspect: molecular function
Evidence codes: IDA direct assay; IEA electronic annotation; ISS sequence or structural similarity

Genes annotated directly (3):
- clr-1 (Receptor-type tyrosine-protein phosphatase;protein-tyrosine-phosphatase): enables, IDA PMID:9585503; IEA
- ida-1 (Receptor-type tyrosine-protein phosphatase-like ida-1): enables, ISS PMID:11086294
- ptp-3 (Tyrosine-protein phosphatase Lar-like;protein-tyrosine-phosphatase): enables, ISS PMID:11959824
